PKNOX2
Homo sapiens, miEAA, NPInter mature

microRNAs (2):
hsa-miR-205-5p, hsa-miR-503-3p
